TG(22:1(13Z)/22:4(7Z,10Z,13Z,16Z)/18:3(9Z,12Z,15Z))
Homo sapiens, Harmonizome dataset HMDB Metabolites of Enzymes

Link: http://www.hmdb.ca/metabolites/HMDB51775
Set type: metabolite
Association: protein-metabolite associations by manual literature curation
Measurement: association by literature curation

Genes (34):
APOA1, APOA4, APOA5, APOB, APOC3, APOE, CD36, CEL, CES1, CETP, CPT1A, CPT1B, CPT2, DGAT1, DGAT2, LIPA, LIPC, LIPE, LIPF, LIPG, LPL, MGLL, MOGAT1, MOGAT2, MOGAT3,
MTTP, P4HB, PLB1, PNLIP, PNLIPRP1, PNLIPRP2, PNPLA3, PNPLA4, SLC27A1
